Organism: Xenopus laevis
Source: Gene Ontology annotations
Aspect: molecular function
Further genes annotated only to more specific terms: 428
Evidence codes: IEA electronic annotation

Genes annotated directly: enables, IEA (26):
gna11.L, gna11.S, gna13.L, gna13.S, gna14.L, gna14.S, gna15.L, gna15.S, gnai1.L, gnai1.S, gnai2.L, gnai2.S, gnai3.S, gnal.L, gnal.S, gnao1.L, gnao1.S, gnaq.L, gnaq.S, gnas.L, gnas.S, gnat1.L, gnat1.S, gnat2.S, gnaz.L,
gnaz.S

GO term: guanyl nucleotide binding
Binding to a guanyl nucleotide, consisting of guanosine esterified with (ortho)phosphate.
Identifier: GO:0019001
Parent terms: is a purine nucleotide binding
Child terms with annotated genes: guanyl deoxyribonucleotide binding (1); guanyl ribonucleotide binding (447)
